PMC9051620-mmc6.xlsx-B Disease Gene lists-Rekker 2017 DOWN 297
Homo sapiens, Enrichr library Rummagene signatures

Study: PMC9051620
Set type: gene sets mined from supplementary tables of open-access papers
Resource: https://rummagene.com/

Labelled down (262):
BCHE, PMEPA1, SHD, QPCT, DENND2A, HOXA5, HOXA9, GLIPR1, RCOR2, HOXA13, TRIM17, PIP5KL1, EDNRA, FOXA2, ARSJ, SPATA31E1, LSP1, DEFB124, GRHL2, ST6GALNAC3, MOXD1, SHANK2, CADM2, PAPPA, FAM227A,
SDK1, KAZALD1, TMEM132C, EDAR, KCNIP4, SLC2A13, COL7A1, REEP6, SYT2, ADAMTS16, MYLK2, FOXL2, DKK1, CER1, CDH20, PLPPR4, TBX3, PEMT, TTYH3, PIK3C2G, NKAIN3, GYPA, BMP7, ARHGAP28, PTPRD,
ELMOD1, CACNB4, FBLN7, LFNG, ISOC1, CRACR2A, SLC29A4, ESRRG, SLC6A8, DNM1, TMEM132B, PRRT4, KCP, GUCY1A2, SPATA31C2, KCNN1, SYCP2, RNF150, WFDC1, NTN3, ABCD2, SYT1, GNAO1, GABRA3, MCOLN3,
PDE5A, GFRA2, PGRMC1, TSHZ3, SPATA31C1, PKIB, GPR22, HPSE2, REM1, ITGA4, SRPK3, SFRP1, ADSS1, MEX3A, KCNS2, KLK1, GYPB, TMEM132D, B4GALNT4, DTX1, KLK4, DUSP15, CNTNAP1, CNIH2, DOK7,
NRG2, SP9, DNAI3, FOXJ1, RIMS1, CBLN2, DPF1, NLGN1, CD248, NTNG1, FNDC5, GCK, NEFL, CNTFR, VWC2, ZNF185, PKD1L2, EDN3, HOXB3, KHDRBS2, SLC8A1, ADGRB3, CACNA1D, RORB, PPM1L,
SMTNL2, ATP1B2, FAM162B, HOXA3, LPAR1, BCAN, LINGO2, SPRN, FAM222A, IRF8, SPATA31A7, TMEM26, MEIS1, EXTL1, TMEM35A, SLC39A6, P2RY14, PGBD5, SPATA31A3, KIF21A, KCTD8, NELL2, S1PR2, SLC5A2, ENHO,
PCDH9, KLHL13, GDF7, LRRN1, ZNF704, ASPA, NREP, B3GALT5, SCN5A, AVPR1A, TMEM196, PCDH18, SRCIN1, SH3BP1, IGF1, KIAA1210, SEMA5A, GABRQ, ZNF516, SHISAL2A, ALDH1A1, LRFN5, KCNH2, COL6A6, SLC38A5,
CDCA7, ETNPPL, ATP1A2, HOXA10, MMP16, CARD9, CABCOCO1, HPGD, AADAT, TTBK1, HS6ST3, ADAMTS9, HOXA11, GINS4, CBLN1, RTN4R, SLITRK6, SALL1, ASIC2, LRRTM4, RBM24, KLK13, ANKRD13B, EMX2, SPTSSB,
SLC1A7, PTH1R, GALNT17, SYT16, CACNA1G, FBN2, MYL3, ADAMTSL4, F10, CDH10, NRXN1, CAMK4, DLK2, MS4A8, JAZF1, RAB42, CKB, RAPGEFL1, GYPE, EMILIN3, ANO1, APCDD1, COL27A1, GPR162, TNC,
PTCH1, OSR2, TMEM120B, GPR37L1, EPHB6, SLC26A7, SPATA31A6, FREM1, SPATA31A1, SPATA31A5, GDF11, TUB, GOLGA7B, PCSK5, ECM1, LRRTM1, LRRC4B, DIRAS1, PPP2R2C, H2BC5, FOXD2, CRABP2, SV2C, PIP5K1B, HSD11B2,
SLC5A3, ADAMTSL5, DPP10, DBX2, MYL10, GPSM2, SDK2, TCF7, ALDH1A2, HELLS, LRRC7, CRYM
